Organism: Homo sapiens
Source: ChEA3 tissue library, adipose
Content: genes co-expressed with the factor in samples of this tissue

Co-expressed genes (300):
TRBV27, IFNG, TRGV2, GPR65, TRGV8, TLR2, TRGV4, PNOC, TRGV3, SIGLEC14, CD101, ZNF267, HCG27, XXBAC-BPG181B23.6, CD27, LILRA4, CLUHP3, SASH3, BTG1P1, IGKJ2, RCAN3, RP3-370M22.8, ZNF550, ANTXRLP1, CALHM6,
FAM91A1, RNASE2, CDC14A, PPP1R2, CASP8AP2, RP11-295P9.13, LRRC7, AC007875.2, TRGV1, IL2RA, MS4A15, ERVK3-1, RFPL2, PCBP2, RP11-848G14.2, PRSS51, CAPN3, YTHDF3, ACSM4, SIGLEC22P, CD99P1, SIGLEC17P, MGAM2, UBE2L2, RP11-113C12.4,
ABCB1, ACMSD, RNASE7, RP11-248C1.3, BP-2171C21.2, RP11-369J21.13, RP11-508N22.9, RP11-303G3.6, AF011889.5, AC016582.2, C3orf86P, RP11-382B18.5, RP11-213G2.1, BRINP3, SPDYE18, RP11-403I13.4, CFAP47, ZNF705A, SLC39A12, GUCY2C, UGT2B17, KIAA0040, CPLX3, CLCA4, CDH9,
GRM5, AC004381.8, RP11-403I13.9, AGAP13P, OR8T1P, RP11-119J18.1, PFN1P4, CTD-2313N18.7, RP11-84A14.6, C3orf85, DPPA2P4, LGALS9DP, RP3-465N24.5, CTD-2285G11.1, MRPL35P3, ANKRD62P1, RP11-392E22.5, CEACAM20, CEP164P1, HCG22, SPINK7, RP11-506K19.1, KIZ, PPP1R2P1, CTD-2104P17.1,
RP11-343C2.7, ALPI, CYP4A26P, CLVS2, PARP4P3, RP11-586K12.13, RP11-404P21.9, RP11-402G3.3, PIK3R6, NBPF5P, RP11-77K12.5, CTC-295J13.3, FAM91A3P, FAM25A, VPS11, GLUD1P6, AC007272.3, DEFB109B, GPR79P, SCAMP1, OR6F1, RP11-672F9.1, SI, CTD-2207L17.1, RP11-15B24.3,
LAMP5, SERTM2, AC009120.3, RP11-433C9.3, RP11-403P17.5, PFN1P6, FAM3D, RP11-605P22.1, AF001550.9, DEFB109A, IFITM4P, KRTAP5-2, CHRM1, ZCCHC12, AP005242.1, FAM238A, RPL7P42, CALML3, OR52H2P, RP11-402G3.5, NUS1P2, ENPP7P1, XX-FW81066F1.2, CTD-2666L21.1, RFPL1,
RNASE3, PFN1P3, RP11-885B4.2, HSFY2, SIGLEC10, RP11-123K3.4, PGBD4P3, CYP4A27P, ANOS2P, RP5-937E21.8, CCDC196, ENPP7P3, AC144568.4, ZNF705EP, AC096579.13, KCNJ4, LCT, HNRNPA1P7, RP11-157L3.6, GLUD1P2, PTMAP4, CCDC175, INHCAP, DUXAP8, RP11-741G21.1,
APOA4, RP13-210D15.4, AC010547.9, RP11-553K23.2, RP1-37E16.12, FAM187B2P, CTXN2, RPS21P4, RP11-6B6.3, ANKRD18CP, UGT2B7, HMGN2P27, ADAMTS17, RP11-193F5.4, RP11-474N8.9, KCNJ10, NUP210P3, COX7BP2, TRIM31, RP13-210D15.9, PTP4A1P6, ZNF337, RP11-23J9.7, AC000095.12, ERLEC1P1,
SPTLC1P1, FSTL5, MRPL42P4, KHDRBS2, RPL23AP11, CCDC150P1, BMS1P4, RP11-353N4.5, RP11-613H2.1, ST3GAL1P1, DASS-23B5.1, ARSLP1, RPS10P14, ENPP7P4, RP11-23J9.6, RP11-330M2.4, RP11-343C2.9, RPL23AP64, RP4-533D7.3, SNX20, CKS1BP7, TPTE2P5, RAB44, NDP, TRIM26BP,
UPK1A, DEFA6, KCNK4, RP11-697N18.3, RP11-392E22.9, RP11-157F24.1, RP11-64D22.5, RP11-1223D19.2, CA7, RP11-454P7.3, CTD-2547E10.6, MIPEPP3, RP4-614O4.11, DEFB109D, CR848007.2, MBL3P, FAM25BP, ZP3RP, KRT18P12, RAB40AL, SLC17A6, HMGN2P38, AC025263.3, RP11-119D9.4, RUNDC3A,
LA16C-60H5.7, ACSM5P1, AC005779.2, RP11-763B22.3, DDN, RP11-55J15.2, OR3A3, PDE4DIPP4, EVX1, AC073464.7, PPP1R2P2, RNY4P13, TDH, TRPC5OS, TNF, LYPD8, MICE, DEFB131A, RSU1P2, SERPINA15P, BMS1P17, GIMD1, RP11-262H14.11, RP3-391O22.3, ZFP90,
MRPS31P4, RP11-497H16.7, CTNNA2, AC129778.2, GLYCAM1, LY6D, PPIEL, CSPG4P5, EEF1DP2, BTNL10P, STRIP1, HMGB3P20, CYP4F25P, SEPTIN14P19, LINC00674, BMS1P7, HLA-DQB2, RPL23AP51, RPL23AP1, LMAN1L, ENPP7P2, CARD11, OR2A4, RAB28P5, IGKJ1

Transcription factor: SP140 (SP140 nuclear body protein)
